Gene list: Menadione
Species: Homo sapiens
Database: Harmonizome dataset DrugBank Drug Targets
Description: A naphthoquinone having a methyl substituent at the 2-position. (Chemical Entities of Biological Interest Ontology, CHEBI_28869)
Link: http://www.drugbank.ca/drugs/DB00170
Set type: drug
Association: protein-drug associations by manual literature curation
Measurement: association by literature curation

Genes (20):
AOX1, GGCX, F7, MTHFR, BGLAP, PROS1, F10, CYP1A1, CYP1A2, NQO2, VKORC1, PROZ, VKORC1L1, CYP2E1, PROC, XDH, CYP2A6, F2, F9, NQO1
